Vocal Cord Paralysis
Rattus norvegicus, Rat Genome Database disease ontology annotations

Congenital or acquired paralysis of one or both VOCAL CORDS. This condition is caused by defects in the CENTRAL NERVOUS SYSTEM, the VAGUS NERVE and branches of LARYNGEAL NERVES. Common symptoms are VOICE DISORDERS including HOARSENESS or APHONIA.

Identifier: DOID:9000586
Synonyms: Acquired Vocal Cord Palsy; Bilateral Vocal Cord Paresis; Congenital Vocal Cord Palsy; Laryngeal Paralyses; Laryngeal Paralysis; Partial Paralysis (Paresis) Vocal Cords
Parent terms: is a Vagus nerve disease; is a laryngeal disease; is a Paralysis
Child terms with annotated genes: autosomal recessive axonal Charcot-Marie-Tooth disease with vocal cord paresis (3); autosomal dominant distal hereditary motor neuronopathy 7 (1)
Evidence codes: ISO sequence orthology

Genes annotated directly (14):
- Actb (actin, beta): ISO from ClinVar PMID:25741868
- Chd4 (chromodomain helicase DNA binding protein 4): ISO from ClinVar PMID:25741868
- Crebbp (CREB binding lysine acetyltransferase): ISO from ClinVar PMID:25741868
- Ddx3x (DEAD-box helicase 3, X-linked): ISO from ClinVar
- Dync1h1 (dynein cytoplasmic 1 heavy chain 1): ISO from ClinVar PMID:25741868
- Eftud2 (elongation factor Tu GTP binding domain containing 2): ISO from ClinVar
- Eln (elastin): ISO from ClinVar PMID:28492532
- Foxg1 (forkhead box G1): ISO from ClinVar PMID:25741868
- Kdm6a (lysine demethylase 6A): ISO from ClinVar PMID:23076834
- Nek1 (NIMA-related kinase 1): ISO from ClinVar PMID:263520
- Ocrl (OCRL, inositol polyphosphate-5-phosphatase): ISO from ClinVar PMID:19390221
- Sdhd (succinate dehydrogenase complex subunit D): ISO from ClinVar PMID:25741868
- Slc52a3 (solute carrier family 52 member 3): ISO from ClinVar PMID:25741868
- Trpv4 (transient receptor potential cation channel, subfamily V, member 4): ISO from ClinVar PMID:20037586

Further genes annotated to more specific terms (4):
- Col5a1 (collagen type V alpha 1 chain)
- Gdap1 (ganglioside-induced differentiation-associated-protein 1)
- Lrsam1 (leucine rich repeat and sterile alpha motif containing 1)
- Slc5a7 (solute carrier family 5 member 7)
